Organism: Schizosaccharomyces pombe
Source: PomBase single-locus phenotype annotations (part 1 of 2)

Genes whose perturbation gives this phenotype (555):
- aat1: aat1delta (deletion, cell growth assay) PMID:37787768
- acl1 (ATP citrate synthase subunit 1): acl1delta (deletion, cell growth assay) PMID:37787768
- ada1: ada1delta (deletion, cell growth assay) PMID:37787768
- adn2 (transcription factor): adn2delta (deletion, cell growth assay) PMID:37787768
- adn3: adn3delta (deletion, cell growth assay) PMID:37787768
- agn1: agn1delta (deletion, cell growth assay) PMID:37787768
- ago1: ago1delta (deletion, cell growth assay) PMID:37787768
- alg12: alg12delta (deletion, cell growth assay) PMID:37787768
- alp14: alp14delta (deletion, cell growth assay) PMID:37787768
- aly2: aly2delta (deletion, cell growth assay) PMID:37787768
- amt2: amt2delta (deletion, cell growth assay) PMID:37787768
- apl1: apl1delta (deletion, cell growth assay) PMID:37787768
- apl6: apl6delta (deletion, cell growth assay) PMID:37787768
- apn2: apn2delta (deletion, cell growth assay) PMID:37787768
- apt1: apt1delta (deletion, cell growth assay) PMID:37787768
- arb1: arb1delta (deletion, cell growth assay) PMID:37787768
- arf6: arf6delta (deletion, cell growth assay) PMID:37787768
- arp42: arp42delta (deletion, cell growth assay) PMID:37787768
- arv1 (Arv1-like family protein Arv1): arv1delta (deletion, cell growth assay) PMID:37787768
- ase1: ase1delta (deletion, cell growth assay) PMID:37787768
- ask1: ask1delta (deletion, cell growth assay) PMID:37787768
- asl1: asl1delta (deletion, cell growth assay) PMID:37787768
- asr1: asr1delta (deletion, cell growth assay) PMID:37787768
- atd2: atd2delta (deletion, cell growth assay) PMID:37787768
- atf1: atf1delta (deletion, cell growth assay) PMID:37787768
- atg15: atg15delta (deletion, cell growth assay) PMID:37787768
- atg44: atg44delta (deletion, cell growth assay) PMID:37787768
- atp3: atp3delta (deletion, cell growth assay) PMID:37787768
- avt5: avt5delta (deletion, cell growth assay) PMID:37787768
- bch1: bch1delta (deletion, cell growth assay) PMID:37787768
- bcp1: bcp1+ (wild_type, Overexpression, cell growth assay) PMID:19229492
- bgl2: bgl2delta (deletion, cell growth assay) PMID:37787768
- bit61: bit61delta (deletion, cell growth assay) PMID:37787768
- brl1: brl1delta (deletion, cell growth assay) PMID:37787768
- bst1: bst1delta (deletion, cell growth assay) PMID:37787768
- bub1: bub1delta (deletion, cell growth assay) PMID:37787768
- bud20: bud20delta (deletion, cell growth assay) PMID:37787768
- bud6: bud6delta (deletion, cell growth assay) PMID:37787768
- byr3: byr3delta (deletion, cell growth assay) PMID:37787768
- caf16: caf16delta (deletion, cell growth assay) PMID:37787768
- cap1: cap1delta (deletion, cell growth assay) PMID:37787768
- cbp1: cbp1delta (deletion, cell growth assay) PMID:37787768
- ccq1: ccq1delta (deletion, cell growth assay) PMID:37787768
- ccs1: ccs1delta (deletion, cell growth assay) PMID:37787768
- cdr1: cdr1delta (deletion, cell growth assay) PMID:37787768
- cfr1: cfr1delta (deletion, cell growth assay) PMID:37787768
- cgs2: cgs2delta (deletion, cell growth assay) PMID:37787768
- chp1 (heterochromatin (HP1) family chromodomain protein Chp1): chp1delta (deletion, cell growth assay) PMID:37787768
- cid12: cid12delta (deletion, cell growth assay) PMID:37787768
- cig1: cig1delta (deletion, cell growth assay) PMID:37787768
- cip2: cip2delta (deletion, cell growth assay) PMID:37787768
- cis4: cis4delta (deletion, cell growth assay) PMID:37787768
- ckb1: ckb1delta (deletion, cell growth assay) PMID:37787768
- ckb2: ckb2delta (deletion, cell growth assay) PMID:37787768
- clr1: clr1delta (deletion, cell growth assay) PMID:37787768
- clr4: clr4delta (deletion, cell growth assay) PMID:37787768
- cmp7: cmp7delta (deletion, cell growth assay) PMID:37787768
- cox5: cox5delta (deletion, cell growth assay) PMID:37787768
- cox6: cox6delta (deletion, cell growth assay) PMID:37787768
- cox9: cox9delta (deletion, cell growth assay) PMID:37787768
- cpp1: cpp1delta (deletion, cell growth assay) PMID:37787768
- crn1: crn1delta (deletion, cell growth assay) PMID:37787768
- csc3: csc3delta (deletion, cell growth assay) PMID:37787768
- csn2: csn2delta (deletion, cell growth assay) PMID:37787768
- csx1: csx1delta (deletion, cell growth assay) PMID:37787768
- ctf1: ctf1delta (deletion, cell growth assay) PMID:37787768
- ctf18 (Ctf18 RFC-like complex subunit Ctf18): ctf18delta (deletion, cell growth assay) PMID:37787768
- ctf8: ctf8delta (deletion, cell growth assay) PMID:37787768
- ctu1: ctu1delta (deletion, cell growth assay) PMID:37787768
- ctu2: ctu2delta (deletion, cell growth assay) PMID:37787768
- cue1: cue1delta (deletion, cell growth assay) PMID:37787768
- cwf12: cwf12delta (deletion, cell growth assay) PMID:37787768
- cwf14: cwf14delta (deletion, cell growth assay) PMID:37787768
- cyc3 (cytochrome c heme lyase): cyc3delta (deletion, cell growth assay) PMID:37787768
- dad2: dad2delta (deletion, cell growth assay) PMID:37787768
- dad3: dad3delta (deletion, cell growth assay) PMID:37787768
- dak2: dak2delta (deletion, cell growth assay) PMID:37787768
- dal51: dal51delta (deletion, cell growth assay) PMID:37787768
- dao1: dao1delta (deletion, cell growth assay) PMID:37787768
- dbl2 (DNA recombination protein Dbl2): dbl2delta (deletion, cell growth assay) PMID:37787768
- dcd1: dcd1delta (deletion, cell growth assay) PMID:37787768
- dcn1: dcn1delta (deletion, cell growth assay) PMID:37787768
- dcw1: dcw1delta (deletion, cell growth assay) PMID:37787768
- dhm2: dhm2delta (deletion, cell growth assay) PMID:37787768
- dip5: dip5delta (deletion, cell growth assay) PMID:37787768
- dlc1 (dynein light chain Dlc1): dlc1delta (deletion, cell growth assay) PMID:37787768
- dop1: dop1delta (deletion, cell growth assay) PMID:37787768
- dpb4: dpb4delta (deletion, cell growth assay) PMID:37787768
- dph2: dph2delta (deletion, cell growth assay) PMID:37787768
- dph5: dph5delta (deletion, cell growth assay) PMID:37787768
- dpp1: dpp1delta (deletion, cell growth assay) PMID:37787768
- dre4: dre4delta (deletion, cell growth assay) PMID:37787768
- dri1: dri1delta (deletion, cell growth assay) PMID:37787768
- dsc1: dsc1delta (deletion, cell growth assay) PMID:37787768
- dsc4: dsc4delta (deletion, cell growth assay) PMID:37787768
- dsk1: dsk1delta (deletion, cell growth assay) PMID:37787768
- duc1 (protein duc1): duc1delta (deletion, cell growth assay) PMID:37787768
- duo1: duo1delta (deletion, cell growth assay) PMID:37787768
- eaf1: eaf1delta (deletion, cell growth assay) PMID:37787768
- eaf6 (NuA4 histone acetyltransferase complex subunit Eaf6): eaf6delta (deletion, cell growth assay) PMID:37787768
- ecm33: ecm33delta (deletion, cell growth assay) PMID:37787768
- ect1: ect1delta (deletion, cell growth assay) PMID:37787768
- efc25: efc25delta (deletion, cell growth assay) PMID:37787768
- eft202: eft202delta (deletion, cell growth assay) PMID:37787768
- egd2: egd2delta (deletion, cell growth assay) PMID:37787768
- elc1: elc1delta (deletion, cell growth assay) PMID:37787768
- elg1: elg1delta (deletion, cell growth assay) PMID:37787768
- emp70: emp70delta (deletion, cell growth assay) PMID:37787768
- eng1: eng1delta (deletion, cell growth assay) PMID:37787768
- eno101: eno101delta (deletion, cell growth assay) PMID:37787768
- epe1: epe1delta (deletion, cell growth assay) PMID:37787768
- erf2: erf2delta (deletion, cell growth assay) PMID:37787768
- erv29: erv29delta (deletion, cell growth assay) PMID:37787768
- est1: est1delta (deletion, cell growth assay) PMID:37787768
- eti1: eti1delta (deletion, cell growth assay) PMID:37787768
- exo70: exo70delta (deletion, cell growth assay) PMID:37787768
- fan1: fan1delta (deletion, cell growth assay) PMID:37787768
- fas1: fas1delta (deletion, cell growth assay) PMID:37787768
- fbh1: fbh1delta (deletion, cell growth assay) PMID:37787768
- fep1: fep1delta (deletion, cell growth assay) PMID:37787768
- fet4: fet4delta (deletion, cell growth assay) PMID:37787768
- fhl1: fhl1delta (deletion, cell growth assay) PMID:37787768
- fml2: fml2delta (deletion, cell growth assay) PMID:37787768
- fnp1: fnp1delta (deletion, cell growth assay) PMID:37787768
- for3: for3delta (deletion, cell growth assay) PMID:37787768
- fpb26: fbp26delta (deletion, cell growth assay) PMID:37787768
- ftp105: hid1delta (deletion, cell growth assay) PMID:37787768
- gcs2: gcs2delta (deletion, cell growth assay) PMID:37787768
- gef1: gef1delta (deletion, cell growth assay) PMID:37787768
- gem1: gem1delta (deletion, cell growth assay) PMID:37787768
- git3: git3delta (deletion, cell growth assay) PMID:37787768
- git5: git5delta (deletion, cell growth assay) PMID:37787768
- glt1: glt1delta (deletion, cell growth assay) PMID:37787768
- gos1: gos1delta (deletion, cell growth assay) PMID:37787768
- got1: got1delta (deletion, cell growth assay) PMID:37787768
- gpa2: gpa2delta (deletion, cell growth assay) PMID:37787768
- gpp74: gpp74delta (deletion, cell growth assay) PMID:37787768
- gpt1: gpt1delta (deletion, cell growth assay) PMID:37787768
- grh1: grh1delta (deletion, cell growth assay) PMID:37787768
- gst4: gst4delta (deletion, cell growth assay) PMID:37787768
- gto1: gto1delta (deletion, cell growth assay) PMID:37787768
- gyp1: gyp1delta (deletion, cell growth assay) PMID:37787768
- gyp2: gyp2delta (deletion, cell growth assay) PMID:37787768
- hal3: hal3delta (deletion, cell growth assay) PMID:37787768
- hap2: hap2delta (deletion, cell growth assay) PMID:37787768
- hdd1: hdd1delta (deletion, cell growth assay) PMID:37787768
- hem2: hem2delta (deletion, cell growth assay) PMID:37787768
- hhp1: hhp1delta (deletion, cell growth assay) PMID:37787768
- hhp2 (serine/threonine protein kinase (CK1 family) Hhp2): hhp2delta (deletion, cell growth assay) PMID:37787768
- hit1: hit1delta (deletion, cell growth assay) PMID:37787768
- hmo1: hmo1delta (deletion, cell growth assay) PMID:37787768
- hob3 (BAR adaptor protein Hob3): hob3delta (deletion, cell growth assay) PMID:37787768
- hot15: hot15delta (deletion, cell growth assay) PMID:37787768
- hpz2: hpz2delta (deletion, cell growth assay) PMID:37787768
- hrd1 (synviolin family ubiquitin-protein ligase Hrd1): hrd1delta (deletion, cell growth assay) PMID:37787768
- hrp3 (CHD family chromatin remodeller Hrp3): hrp3delta (deletion, cell growth assay) PMID:37787768
- hrr1: hrr1delta (deletion, cell growth assay) PMID:37787768
- hry1: hry1delta (deletion, cell growth assay) PMID:37787768
- hst2: hst2delta (deletion, cell growth assay) PMID:37787768
- htr12: htr12delta (deletion, cell growth assay) PMID:37787768
- hus1: hus1delta (deletion, cell growth assay) PMID:37787768
- hut1: hut1delta (deletion, cell growth assay) PMID:37787768
- idn1: idn1delta (deletion, cell growth assay) PMID:37787768
- iec1: iec1delta (deletion, cell growth assay) PMID:37787768
- iec3: iec3delta (deletion, cell growth assay) PMID:37787768
- iec5: iec5delta (deletion, cell growth assay) PMID:37787768
- ies4: ies4delta (deletion, cell growth assay) PMID:37787768
- ies6: ies6delta (deletion, cell growth assay) PMID:37787768
- imt3: imt3delta (deletion, cell growth assay) PMID:37787768
- inv1: inv1delta (deletion, cell growth assay) PMID:37787768
- ipk1: ipk1delta (deletion, cell growth assay) PMID:37787768
- ivn1: ivn1delta (deletion, cell growth assay) PMID:37787768
- ker1: ker1delta (deletion, cell growth assay) PMID:37787768
- kin1: kin1delta (deletion, cell growth assay) PMID:37787768
- klp5: klp5delta (deletion, cell growth assay) PMID:37787768
- knk1: knk1delta (deletion, cell growth assay) PMID:37787768
- lam2: lam2delta (deletion, cell growth assay) PMID:37787768
- ldb1: ldb1delta (deletion, cell growth assay) PMID:37787768
- los1: los1delta (deletion, cell growth assay) PMID:37787768
- lsb5: lsb5delta (deletion, cell growth assay) PMID:37787768
- ltv1: ltv1delta (deletion, cell growth assay) PMID:37787768
- lub1: lub1delta (deletion, cell growth assay) PMID:37787768
- mad1: mad1delta (deletion, cell growth assay) PMID:37787768
- mak2: mak2delta (deletion, cell growth assay) PMID:37787768
- mak3 (phosphorelay sensor kinase Mak3): mak3delta (deletion, cell growth assay) PMID:37787768
- mal3: mal3delta (deletion, cell growth assay) PMID:37787768
- mas5: mas5delta (deletion, cell growth assay) PMID:37787768
- mca1: mca1delta (deletion, cell growth assay) PMID:37787768
- mcl1: mcl1delta (deletion, cell growth assay) PMID:37787768
- med1: med1delta (deletion, cell growth assay) PMID:37787768
- med13: med13delta (deletion, cell growth assay) PMID:37787768
- med6: med6delta (deletion, cell growth assay) PMID:37787768
- mep33: mep33delta (deletion, cell growth assay) PMID:37787768
- mex67: mex67delta (deletion, cell growth assay) PMID:37787768
- mfc1 (transporter mfc1): mfc1delta (deletion, cell growth assay) PMID:37787768
- mgs1: mgs1delta (deletion, cell growth assay) PMID:37787768
- mmc1: mmc1delta (deletion, cell growth assay) PMID:37787768
- mpf2: mpf2delta (deletion, cell growth assay) PMID:37787768
- mph1 (dual-specificity protein kinase Mph1): mph1delta (deletion, cell growth assay) PMID:37787768
- mpn1: mpn1delta (deletion, cell growth assay) PMID:37787768
- mrc1 (claspin): mrc1delta (deletion, cell growth assay) PMID:37787768
- mrt4: mrt4delta (deletion, cell growth assay) PMID:37787768
- msc1: msc1delta (deletion, cell growth assay) PMID:37787768
- mso1: mso1delta (deletion, cell growth assay) PMID:37787768
- mug106: mug106delta (deletion, cell growth assay) PMID:37787768
- mug113 (protein mug113): mug113delta (deletion, cell growth assay) PMID:37787768
- mug123: mug123delta (deletion, cell growth assay) PMID:37787768
- mug162: mug162delta (deletion, cell growth assay) PMID:37787768
- mug24: mug24delta (deletion, cell growth assay) PMID:37787768
- mug62: mug62delta (deletion, cell growth assay) PMID:37787768
- myo51: myo51delta (deletion, cell growth assay) PMID:37787768
- nab2: nab2delta (deletion, cell growth assay) PMID:37787768
- nas6: nas6delta (deletion, cell growth assay) PMID:37787768
- nbl1: nbl1delta (deletion, cell growth assay) PMID:37787768
- ncs1: ncs1delta (deletion, cell growth assay) PMID:37787768
- new14: new14delta (deletion, cell growth assay) PMID:37787768
- nht1: nht1delta (deletion, cell growth assay) PMID:37787768
- nmd5: nmd5delta (deletion, cell growth assay) PMID:37787768
- not2 (CCR4-Not complex subunit Not2): not2delta (deletion, cell growth assay) PMID:37787768
- npr2: npr2delta (deletion, cell growth assay) PMID:37787768
- nrm1: nrm1delta (deletion, cell growth assay) PMID:37787768
- nup132: nup132delta (deletion, cell growth assay) PMID:37787768
- nup37: nup37delta (deletion, cell growth assay) PMID:37787768
- nup40: nup40delta (deletion, cell growth assay) PMID:37787768
- nup60 (nucleoporin Nup60): nup60delta (deletion, cell growth assay) PMID:37787768
- nup61 (nucleoporin Nup61): nup61delta (deletion, cell growth assay) PMID:37787768
- nur1: nur1delta (deletion, cell growth assay) PMID:37787768
- ogm4: ogm4delta (deletion, cell growth assay) PMID:37787768
- omt2: omt2delta (deletion, cell growth assay) PMID:37787768
- osh41: osh41delta (deletion, cell growth assay) PMID:37787768
- osm1 (fumerate reductase): osm1delta (deletion, cell growth assay) PMID:37787768
- otg3: otg3delta (deletion, cell growth assay) PMID:37787768
- otu2 (OUT family ubiquitin-specific cysteine protease Otu2): otu2delta (deletion, cell growth assay) PMID:37787768
- pan3: pan3delta (deletion, cell growth assay) PMID:37787768
- pas1: pas1delta (deletion, cell growth assay) PMID:37787768
- pcf3: pcf3delta (deletion, cell growth assay) PMID:37787768
- pdi2: pdi2delta (deletion, cell growth assay) PMID:37787768
- pdi3: pdi3delta (deletion, cell growth assay) PMID:37787768
- pdk1 (serine/threonine protein kinase Ppk21/Pdk1): pdk1delta (deletion, cell growth assay) PMID:37787768
- pdp3: pdp3delta (deletion, cell growth assay) PMID:37787768
- pet3: pet3delta (deletion, cell growth assay) PMID:37787768
- pex12: pex12delta (deletion, cell growth assay) PMID:37787768
- pex3: pex3delta (deletion, cell growth assay) PMID:37787768
- pex8 (protein Pex8): pex8delta (deletion, cell growth assay) PMID:37787768
- pfd4: pfd4delta (deletion, cell growth assay) PMID:37787768
- pfd6 (prefoldin subunit 6): pfd6delta (deletion, cell growth assay) PMID:37787768
- phb1: phb1delta (deletion, cell growth assay) PMID:37787768
- pho84: pho84delta (deletion, cell growth assay) PMID:37787768
- pht1: pht1delta (deletion, cell growth assay) PMID:37787768
- phx1: phx1delta (deletion, cell growth assay) PMID:37787768
- pib2: pib2delta (deletion, cell growth assay) PMID:37787768
- pit1: pit1delta (deletion, cell growth assay) PMID:37787768
- pka1: pka1delta (deletion, cell growth assay) PMID:37787768
- pkl1: pkl1delta (deletion, cell growth assay) PMID:37787768
- plb5: plb5delta (deletion, cell growth assay) PMID:37787768
- plt1: plt1delta (deletion, cell growth assay) PMID:37787768
- pmd1 (leptomycin transmembrane transporter Pmd1): pmd1delta (deletion, cell growth assay) PMID:37787768
- pmp1: pmp1delta (deletion, cell growth assay) PMID:37787768
- pmr1: pmr1delta (deletion, cell growth assay) PMID:37787768
- pnk1: pnk1delta (deletion, cell growth assay) PMID:37787768
- pof15: pof15delta (deletion, cell growth assay) PMID:37787768
- pom152: pom152delta (deletion, cell growth assay) PMID:37787768
- ppa3: ppa3delta (deletion, cell growth assay) PMID:37787768
- pph3: pph3delta (deletion, cell growth assay) PMID:37787768
- ppk16: ppk16delta (deletion, cell growth assay) PMID:37787768
- ppk30: ppk30delta (deletion, cell growth assay) PMID:37787768
- ppk33: ppk33delta (deletion, cell growth assay) PMID:37787768
- ppk38: ppk38delta (deletion, cell growth assay) PMID:37787768
- ppk8: ppk8delta (deletion, cell growth assay) PMID:37787768
- pro1 (gamma-glutamyl phosphate reductase Pro1): pro1delta (deletion, cell growth assay) PMID:37787768
- prp17: prp17delta (deletion, cell growth assay) PMID:37787768
- prz1: prz1delta (deletion, cell growth assay) PMID:37787768
- psr1: psr1delta (deletion, cell growth assay) PMID:37787768
- ptc2: ptc2delta (deletion, cell growth assay) PMID:37787768
- puf1: puf1delta (deletion, cell growth assay) PMID:37787768
- puf6: puf6delta (deletion, cell growth assay) PMID:37787768
- pus1: pus1delta (deletion, cell growth assay) PMID:37787768
- pus7: pus7delta (deletion, cell growth assay) PMID:37787768
- put1: put1delta (deletion, cell growth assay) PMID:37787768
- pwi1: pwi1delta (deletion, cell growth assay) PMID:37787768
- pxl1: pxl1delta (deletion, cell growth assay) PMID:37787768
- pxr1: pxr1delta (deletion, cell growth assay) PMID:37787768
- rad2: rad2delta (deletion, cell growth assay) PMID:37787768
- rad24: rad24delta (deletion, cell growth assay) PMID:37787768
- rad57: rad57delta (deletion, cell growth assay) PMID:37787768
- rad8: rad8delta (deletion, cell growth assay) PMID:37787768
- rad9 (checkpoint clamp complex protein Rad9): rad9delta (deletion, cell growth assay) PMID:37787768
- rcd1: rcd1delta (deletion, cell growth assay) PMID:37787768
- rdi1: rdi1delta (deletion, cell growth assay) PMID:37787768

Phenotype: increased cell population growth during glucose starvation
A cell growth phenotype in which cell population growth is increased relative to normal under conditions of glucose starvation.
Identifier: FYPO:0003938
Synonyms: increased cell population growth during glucose depletion; increased cell population growth during glucose deprivation; increased cell population growth in response to glucose starvation
Parent terms: is a increased cell population growth
